# GOBP_POSTSYNAPTIC_SPECIALIZATION_ORGANIZATION

Organism: Homo sapiens
Source: MSigDB 2026.2.Hs, GO biological process

postsynaptic specialization organization

Members (61):
- ABI3 (ABI family member 3)
- ABL1 (ABL proto-oncogene 1, non-receptor tyrosine kinase)
- ARF6 (ARF GTPase 6)
- ARHGEF9 (Cdc42 guanine nucleotide exchange factor 9)
- C1QL2 (complement C1q like 2)
- C1QL3 (complement C1q like 3)
- CADM1 (cell adhesion molecule 1)
- CASKIN1 (CASK interacting protein 1)
- CBLN1 (cerebellin 1 precursor)
- CDH2 (cadherin 2)
- CFL1 (cofilin 1)
- CNKSR2 (connector enhancer of kinase suppressor of Ras 2)
- CNTNAP1 (contactin associated protein 1)
- CRIPT (CXXC repeat containing interactor of PDZ3 domain)
- CRK (CRK proto-oncogene, adaptor protein)
- CRKL (CRK like proto-oncogene, adaptor protein)
- CSMD2 (CUB and Sushi multiple domains 2)
- DLG1 (discs large MAGUK scaffold protein 1)
- DLG2 (discs large MAGUK scaffold protein 2)
- DLG3 (discs large MAGUK scaffold protein 3)
- DLG4 (discs large MAGUK scaffold protein 4)
- GAP43 (growth associated protein 43)
- GIT1 (GIT ArfGAP 1)
- GRID2 (glutamate ionotropic receptor delta type subunit 2)
- IL1RAP (interleukin 1 receptor accessory protein)
- INSYN1 (inhibitory synaptic factor 1)
- IQSEC2 (IQ motif and Sec7 domain ArfGEF 2)
- ITGB3 (integrin subunit beta 3)
- LATS1 (large tumor suppressor kinase 1)
- LILRB2 (leukocyte immunoglobulin like receptor B2)
- LRFN1 (leucine rich repeat and fibronectin type III domain containing 1)
- LRFN4 (leucine rich repeat and fibronectin type III domain containing 4)
- LRRC4 (leucine rich repeat containing 4)
- LRRC4B (leucine rich repeat containing 4B)
- LRRTM2 (leucine rich repeat transmembrane neuronal 2)
- MYO9A (myosin IXA)
- NLGN1 (neuroligin 1)
- NLGN2 (neuroligin 2)
- NPTX1 (neuronal pentraxin 1)
- NRXN1 (neurexin 1)
- NRXN2 (neurexin 2)
- NRXN3 (neurexin 3)
- NTNG2 (netrin G2)
- OPHN1 (oligophrenin 1)
- PPFIA2 (PPFI scaffold protein A2)
- PRICKLE1 (prickle planar cell polarity protein 1)
- PRICKLE2 (prickle planar cell polarity protein 2)
- PTEN (phosphatase and tensin homolog)
- PTK2B (protein tyrosine kinase 2 beta)
- PTPRS (protein tyrosine phosphatase receptor type S)
- RAPSN (receptor associated protein of the synapse)
- RELN (reelin)
- SHANK1 (SH3 and multiple ankyrin repeat domains 1)
- SHANK3 (SH3 and multiple ankyrin repeat domains 3)
- SLC30A1 (solute carrier family 30 member 1)
- SPTBN2 (spectrin beta, non-erythrocytic 2)
- SYNGAP1 (synaptic Ras GTPase activating protein 1)
- TANC2 (tetratricopeptide repeat, ankyrin repeat and coiled-coil containing 2)
- TMEM108 (transmembrane protein 108)
- ZDHHC12 (zDHHC palmitoyltransferase 12)
- ZMYND8 (zinc finger MYND-type containing 8)

Exact source: GO:0099084
